Organism: Homo sapiens
Source: Harmonizome dataset TargetScan Predicted Nonconserved microRNA Targets
Set type: microRNA
Association: target gene-microRNA associations predicted using nonconserved miRNA seed sequences
Measurement: association by computational motif search

Genes (636):
IL18, QPCTL, PDE7A, ZNF865, KDR, CDH17, TMEM41B, TADA2B, HSH2D, MRPL57, PHF20, ZNF501, UBXN7, ZNF394, LIAS, TRMT10B, TMEM217, CALHM4, POLR3A, MSH3, MDFI, COL6A5, SFRP4, NCAPD2, RPS27,
ATG9B, KCTD20, TRIM52, SANBR, ZNF562, HYPK, PTGR2, NABP2, SCN11A, RRM2, TMEM17, SPPL3, ACSS3, ZKSCAN7, CWF19L1, LRRC3B, MKRN2OS, ARL14EP, KCNH6, LILRB1, MYG1, F2R, SYT9, ATL2, ZNF716,
RBBP5, FADS6, MTG2, TM6SF1, SLC1A3, CLMP, VHL, TMEM213, RINL, PRRG4, SERPINC1, ANXA9, ZNF557, TP53AIP1, NAA40, DMBX1, PAFAH1B2, HILPDA, DNAH11, ZNF426, DCLRE1C, TRMT2B, MRPS14, SNURF, HDAC9,
DZANK1, PRR11, CCR6, RFWD3, IL10RB, RUNX1, PUDP, GLB1L, PPM1M, IFIT3, SREK1IP1, ZNF460, THEM4, ESAM, MARVELD3, HLA-DPA1, TAF4B, AARD, ZNF518B, APOBEC3A, KCNJ5, PTK6, ZNF44, RFPL4B, TMEM140,
TSPAN14, DIS3L, SPATA18, VCPIP1, CC2D2A, KRIT1, CEACAM5, FUT2, TMEM116, CYP1A2, SLC6A1, RNF187, NEUROG2, CUBN, SGO1, GCOM1, ZNF583, NOL11, TAF1L, ARMC8, NLRP12, USP54, RNF217, GRK1, POLR2M,
ZNF397, MYO6, GPR176, MIR9-1HG, GRIPAP1, COX20, TNFRSF10D, SLC5A3, NCAPH2, NUP43, EFCAB5, MACC1, KLK13, CEP19, PPARD, SH2D3C, DENND1C, CCT5, CHRNB1, TOP2A, RASSF8, ANKRD36B, SLC2A13, TRUB2, RBL1,
SFTPB, TRIL, CTXN2, COMMD2, UNC93A, ZNF594, SPATS2L, HIP1, MYD88, GPX5, TRA2B, SMYD4, LRPPRC, TMEM214, PTPN2, SLC35E2A, PPP1R9B, CRACR2B, CD36, SWSAP1, PTCD1, WFDC1, AP5S1, POLR3E, MTMR12,
XXYLT1, UBALD2, PRKAA2, ABCB5, DEGS1, ATP5MF-PTCD1, TEPSIN, TLR10, TRIM35, SGK2, TMEM87A, COPA, ZCCHC8, UBQLNL, TBL1XR1, SWAP70, NES, CPB2, POFUT1, P3H4, IQCC, SMURF1, SLC35E2B, CAND2, PATE1,
TPP1, PNPT1, HES2, BTN1A1, GNB3, SMG7, C1orf56, PLPP5, ATP6V0E1, ELF5, PTAFR, DHTKD1, DBF4, ATM, ARHGDIB, VIPR1, GCLM, SPATA22, PROP1, PDCD2, TMEM132D, RTF2, GK5, IP6K3, TSTD3P,
SDS, GNE, NOX4, P2RX7, ZSWIM5, IL27RA, UACA, SIGLEC10, STS, ZNF300, ZNF430, GATD1, RASGRP1, LMOD3, PRR23A, PDAP1, INPP5E, SNX13, SLC46A3, DUSP13B, WSB1, BTNL8, DSTYK, EYA2, SPN,
CCDC97, KLK10, SLC66A1LP, TACR2, VTA1, URB1, CNOT4, CLEC4F, MLANA, ELMOD1, ZNF275, NWD1, MTPAP, C1D, PRH2, RHOJ, PLCXD1, NMNAT1, RAB2A, RPL36A, ONECUT2, ZNF827, MICAL2, KCNJ8, CALML4,
SNHG28, TMEM266, LIN9, BBS9, RRAS2, LRRC2, ZNF611, GTF3C3, G2E3, PLAUR, TBX18, VPS45, CD53, FAM131C, TMEM130, ARFGEF2, MID1IP1, FGFBP2, ZFP36L1, BHMT2, ABAT, ECM2, SLC16A12, ARL3, PBOV1,
APOL1, PPP5D1P, ZNF276, SNTB1, MDC1, ZNF425, SGCB, STAR, TAF12, PGR, CRCP, ENPP5, MND1, SLC49A4, CSTA, RAB2B, PIGP, RER1, KLHL26, NME9, ZNF132, SS18L2, FHDC1, MRPL30, DNAJC14,
FLT4, ZNF829, SLC45A3, PTPN7, ZNF485, RBM3, PCSK6, CHST3, ENSA, DTNA, FANCD2, AIRIM, TCTA, COA1, COL9A2, TLK1, AQP11, XRCC2, KCNB1, SCYL1, AGMAT, WDR7, RAB9B, LCLAT1, KPNA6,
ZNF483, KLHL42, DBT, CTNS, MIA3, NDRG4, HRH2, GLYATL1, TFDP2, MTRFR, CLEC16A, LPAR2, MGLL, CDCA7, ATP12A, NRIP2, MYADM, TSNAX, HLA-E, DERL3, TNFSF10, PIK3CG, EPCIP, CFLAR, MMP14,
KIF11, SLC15A4, PRXL2A, IFT22, DISP2, ZFP64, ST6GALNAC4, BNIP3L, CD8A, AGPAT1, ZKSCAN5, NT5C3A, TPM4, NUP50, ELOF1, UTS2B, EBI3, TMEM25, ABHD15, RNF125, MS4A7, INCA1, UMOD, ASB9, BTN2A2,
CORO2B, CHRNA5, SNCA, MAPKBP1, POTEM, HOGA1, HGF, LNPK, OAS3, ADAMTS1, C1orf226, SLC26A8, PPM1K, SLC25A13, RNF168, PIGW, AFDN, GPSM3, KLHL8, HEPN1, SVOP, PTPN21, SULT1E1, HNMT, WDR91,
GK, RGS7, C10orf90, EMC1, SLC31A1, TNFSF9, KCTD14, OPTC, RICTOR, LINC03042, IFT38, KNCN, TCEA3, IGFBP3, OGDH, LRRC46, MRPS21, ROR1, SLTM, MFSD11, TRIM22, TBC1D25, CREG2, P2RY13, AFG3L2,
LGALS8, DENND2C, PSME3IP1, DDHD1, ZSCAN25, C22orf39, DLGAP1, SESTD1, DGKE, ZNF793, NDUFC2-KCTD14, TROAP, LRRN2, PNRC2, ANGPT2, BLOC1S5, SGPL1, DNPEP, TUBB, ZNF320, RAB28, SF3A3, POLH, BCAP29, LRRC57,
KLRG1, FKBP14, TVP23C, SERF1A, SPATA4, CREM, SERF1B, MECR, FAABTP, NUCB1, SORBS1, ST8SIA3, SIDT1, ZNF480, ATP1A2, IL20, ETV7, RASSF5, SETD6, SCAMP1, PRPF40A, LINC01588, SOX17, COTL1, TANGO2,
GAREM2, PDP2, FGD5, ODAPH, GATAD1, PITX1, PILRA, GIPC3, MED15, ERMN, NIN, ABTB2, SLAMF7, LAMB3, ZNF665, OAF, CCDC8, JAK3, NUBPL, ZNF324B, SP4, CYP8B1, GAB3, WDR36, TRIM21,
BORCS7, PIGQ, CNNM1, NKTR, RDH10, TGM2, SUGP2, BPNT2, NCKAP5, STKLD1, EIF2AK4, CNTLN, TRIP11, BAG1, JDP2, PABIR3, DYNAP, CLDN16, PCSK5, DEFB107A, SACK1E, COG5, DEFB107B, ZNF785, ZNF226,
PNPLA1, PPA2, SMLR1, BNC1, C2CD2, VPS53, HCP5, GJB6, GPR20, GEMIN8, ZKSCAN1, MX2, AK2, SP100, IL36B, GTPBP10, RAP1GDS1, TIMM50, SHC1, PLEKHH2, CD109, THAP6, UTP23, IL31RA, KNSTRN,
SCN3B, GNAT1, PEX13, MGST3, TMF1, PGM2L1, MSRB3, R3HDML, CHRNB2, CASP2, SEMA6A, DIXDC1, PRICKLE2, RIBC1, REG1A, KMT5B, CX3CL1, CFD, SFTPA2, PAX8, ZNF662, ZBTB34, ADAM12, PCGF3, NUDT15,
PLEKHM3, PAX7, CPNE3, SEMA4F, TNFSF14, PMFBP1, METTL21A, PDPR, RUNDC1, PAK1, TATDN2, ACBD7, CCDC50, SUMO1, NOX1, IFNLR1, CNPY1, SLC13A3, GP6, BDP1, TIFA, UTP14C, POU3F4, TRIOBP, DOP1B,
NDP, YWHAE, NAA50, PADI2, GREM1, CDC25A, UBR2, WBP1L, SLC34A1, TRPM1, GPR12

Set: hsa-miR-1273f
Link: http://www.targetscan.org/cgi-bin/targetscan/vert_70/targetscan.cgi?mirg=hsa-miR-1273f
